ABL2 (ABL proto-oncogene 2, non-receptor tyrosine kinase)
Homo sapiens, KEA3, PhosD.All library

Content: substrates predicted by PhosD

Predicted substrates (282):
ABI1, ABL1, ABL2, ACTN1, AIRE, ALCAM, ARAF, ARHGAP32, ARHGEF7, ASAP1, ASAP2, ATF2, ATF3, ATF4, AXL, BARD1, BCAR1, BLK, BLNK, BMX, BRAF, BRAP, BTK, BUB1, CANX,
CAPN1, CASS4, CAT, CBL, CBLB, CBLC, CD19, CD2AP, CD33, CD47, CDC42, CDK8, CDKL2, CEBPA, CEBPB, CEBPD, CEBPG, CELSR2, CNTFR, CNTNAP1, CREB1, CRK, CRKL, CSF1R, CSF2RB,
CSK, CSNK1A1, CSNK2A1, CSNK2A2, CTTN, DAG1, DBNL, DDIT3, DOCK1, DOCK3, DTX1, EFS, EGFR, EIF2AK2, EIF5B, EPHA2, EPHA3, EPHA8, EPHB1, EPHB2, EPHB3, EPOR, EPS15, EPS8, ERBB2,
ERBB3, ERBB4, FCGR1A, FCGR2A, FCGR2B, FCGR2C, FGFR1, FGFR2, FGR, FLNA, FLNB, FLNC, FLT1, FLT3, FLT4, FN1, FNBP1, FYB1, FYN, GHR, GPX1, GRAP2, GRB10, GRB14, GRB2,
GRB7, GRK2, GSK3B, HCK, HLCS, HRAS, IGF1R, IKBKE, IL7R, ILK, INPP5D, INPPL1, INSR, IRAK1, IRAK2, ITGA1, ITGA10, ITGA2, ITGB1, ITGB3, ITK, ITSN1, ITSN2, JAK1, JAK2,
KAT2A, KAT2B, KCNIP3, KDR, KIT, KMT2B, LAMA1, LATS2, LCK, LCP2, LGALS1, LGALS8, LRIG1, LRRK2, LTK, LYN, MAP2K1, MAP3K10, MAP3K11, MAP4K1, MAP4K4, MAP4K5, MAPK1, MAPK14, MAPK3,
MAPK4, MAPK6, MAPK8, MET, MST1R, MYO1E, NCK1, NCK2, NCKIPSD, NEDD9, NFASC, NFKB1, NTRK1, OSTF1, PDGFRA, PDGFRB, PDIA2, PDIA3, PEAK1, PIK3C2B, PIK3CA, PIK3CB, PIK3CD, PIK3CG, PIK3R1,
PIK3R2, PIK3R3, PLCE1, PLCG1, PLK1, PPP1R13B, PPP3R1, PRDX2, PRKCA, PRKCI, PRKCQ, PRKCZ, PSMA1, PSMA2, PSMA3, PSMA4, PSMA5, PSMA6, PSMA7, PSMD4, PTGES2, PTK2, PTK2B, PTPN11, PTPN6,
PTPRB, PTPRG, PTPRJ, PTPRK, PTPRO, RAB21, RAB5A, RAB7A, RAB8B, RAD23A, RAF1, RAG1, RALA, RAP1B, RASA1, RASGRP1, RELA, REPS1, RET, RHEB, RIN1, RIN3, RIPK2, RIT2, RNF115,
RNF185, RPS6KA1, RPS6KA5, RRAS, SH2B2, SH3BP2, SH3GL2, SH3GL3, SH3KBP1, SHANK2, SHANK3, SHB, SHC1, SLA, SLA2, SNX18, SOCS1, SORBS1, SORBS2, SORBS3, SPTA1, SPTAN1, SRC, SRPK1, STAP2,
STAT1, STAT3, STAT5A, STAT5B, STAT6, SYK, TEK, THBS1, TNK2, TNS2, TNS4, TP53BP2, TRAF4, TRAF6, TRIB1, TRIM21, TRIM28, TRIM39, TRIM8, TRIP10, TYK2, UBASH3A, UBASH3B, VAV1, VAV2,
VAV3, VCAM1, WEE1, XBP1, YES1, ZAP70, ZFTRAF1
